receptor-mediated endocytosis of virus by host cell (GO:0019065)
Rattus norvegicus, miEAA, GO Annotations indirect mature

microRNAs (3):
rno-miR-29c-3p rno-miR-29a-3p rno-miR-29b-3p
